# HOYERAAL-HREIDARSSON SYNDROME

Organism: Homo sapiens
Source: DisGeNET, all sources
Class: Disease or Syndrome

Score 0.3 or more (10):
TERT, RTEL1, DKC1, ACD, TINF2, PARN, TERC, DCLRE1B, NOP10, NHP2

Score below 0.1, mostly text-mined (6):
GALNT3, GLUD1, TPP1, F2R, IL6, MTG1

UMLS: C1846142
